regulation of glycogen metabolic process (GO:0070873)
Homo sapiens, miEAA, GO Annotations indirect mature

microRNAs (25):
hsa-miR-26b-5p, hsa-miR-2909, hsa-miR-335-5p, hsa-miR-6735-5p, hsa-miR-6840-3p, hsa-miR-6879-5p, hsa-miR-1915-3p, hsa-miR-30e-5p, hsa-miR-4436b-3p, hsa-miR-6716-5p, hsa-miR-6862-5p, hsa-miR-7843-5p, hsa-miR-4632-5p, hsa-miR-30c-5p, hsa-miR-4253, hsa-miR-4761-3p, hsa-miR-30b-5p, hsa-miR-30d-5p, hsa-miR-6764-5p, hsa-miR-375-3p, hsa-miR-4726-3p, hsa-miR-30a-5p, hsa-miR-7113-5p, hsa-miR-1296-5p, hsa-miR-1257
